regulation of DNA-templated transcription elongation
Gallus gallus, Gene Ontology annotations

Any process that modulates the frequency, rate or extent of transcription elongation, the extension of an RNA molecule after transcription initiation and promoter clearance by the addition of ribonucleotides catalyzed by a DNA-dependent RNA polymerase.

Identifier: GO:0032784
Synonyms: regulation of DNA-dependent transcription, elongation; regulation of DNA-templated transcription, elongation; regulation of transcription elongation, DNA-dependent
Parent terms: is a regulation of DNA-templated transcription
Regulates: regulates DNA-templated transcription elongation
Child terms with annotated genes: negative regulation of DNA-templated transcription, elongation (14); positive regulation of DNA-templated transcription, elongation (19); regulation of transcription elongation by RNA polymerase II (37)
Aspect: biological process
Evidence codes: IBA biological aspect of ancestor; IEA electronic annotation; ISS sequence or structural similarity

Genes annotated directly (4):
- ZNF326 (zinc finger protein 326): involved in, ISS; IBA; IEA
- SUPT5H (SPT5 homolog, DSIF elongation factor subunit): involved in, IEA
- SETD5 (SET domain containing 5): involved in, IEA
- ERCC6 (ERCC excision repair 6, chromatin remodeling factor): involved in, IEA

Further genes annotated to more specific terms (41):
- CCNK (cyclin K)
- CCNT1 (cyclin T1)
- CCNT2 (cyclin T2)
- CDC73 (cell division cycle 73)
- CDK12 (cyclin dependent kinase 12)
- CDK13 (cyclin dependent kinase 13)
- CDK9 (cyclin dependent kinase 9)
- CTNNB1 (catenin beta 1)
- EAF2 (ELL associated factor 2)
- ELL2 (elongation factor for RNA polymerase II 2)
- HEXIM1 (hexamethylene bisacetamide inducible 1)
- HNRNPU (heterogeneous nuclear ribonucleoprotein U)
- INTS1 (integrator complex subunit 1)
- INTS10 (integrator complex subunit 10)
- INTS11 (integrator complex subunit 11)
- INTS15 (integrator complex subunit 15)
- INTS3 (integrator complex subunit 3)
- INTS4 (integrator complex subunit 4)
- INTS5 (integrator complex subunit 5)
- INTS6 (integrator complex subunit 6)
- INTS7 (integrator complex subunit 7)
- INTS9 (integrator complex subunit 9)
- NELFA (negative elongation factor complex member A)
- NELFE (negative elongation factor complex member E)
- OCLN (occludin)
- PARP1 (poly(ADP-ribose) polymerase 1)
- PPP1CA (protein phosphatase 1 catalytic subunit alpha)
- PPP2CA (protein phosphatase 2 catalytic subunit alpha)
- PWWP2B (PWWP domain containing 2B)
- RECQL5 (RecQ like helicase 5)
- RNF168 (ring finger protein 168)
- RNF8 (ring finger protein 8)
- SCAF8 (SR-related CTD associated factor 8)
- SUPT4H1 (SPT4 homolog, DSIF elongation factor subunit)
- VWA9 (von Willebrand factor A domain containing 9)
- WDR43 (WD repeat domain 43)
- WDR82 (WD repeat domain 82)
- ZC3H4 (zinc finger CCCH-type containing 4)
- ZC3H6 (zinc finger CCCH-type containing 6)
- ZMYND11 (zinc finger MYND-type containing 11)
- ZMYND8 (zinc finger MYND-type containing 8)
